atrial septum development
Bos taurus, Gene Ontology annotations

The progression of the atrial septum over time, from its initial formation to the mature structure.

Identifier: GO:0003283
Parent terms: is a cardiac septum development; part of cardiac atrium development
Child terms with annotated genes: septum primum development (1); septum secundum development (1); atrial septum morphogenesis (4)
Aspect: biological process
Evidence codes: IEA electronic annotation

Genes annotated directly: involved in, IEA (4):
- NPHP3 (nephrocystin 3)
- ANK2 (ankyrin 2)
- WNT5A (Wnt family member 5A)
- GJA5 (gap junction protein alpha 5)

Further genes annotated to more specific terms (4):
NOTCH2, BMPR2, TBX20, GATA4
